Organism: Homo sapiens
Source: GenCC gene-disease validity submissions

Genes (1):
- CDKL5 (cyclin dependent kinase like 5): definitive (x-linked, ClinGen) PMID:15492925 PMID:15499549

Disease: CDKL5 disorder
Identifier: MONDO:0100039
